Disease: Cornelia de Lange syndrome 2
Species: Xenopus laevis
Database: Alliance of Genome Resources disease annotations
Description: A Cornelia de Lange syndrome that has material basis in a mutation in the SMC1A gene, which encodes a subunit of the cohesin complex, on chromosome Xp11.
Identifier: DOID:0080506
Synonyms: CDLS2
Parent terms: is a X-linked dominant disease; is a Cornelia de Lange syndrome
Evidence codes: IEA electronic annotation

Associated genes (2):
- smc1a.S (structural maintenance of chromosomes 1A S homeolog): implicated via orthology, IEA based on SMC1A (Hsa)
- smc1a.L (structural maintenance of chromosomes 1A L homeolog): implicated via orthology, IEA based on SMC1A (Hsa)
